Organism: Homo sapiens
Source: Enrichr library DisGeNET
Set type: genes associated with a disease
Resource: https://www.disgenet.org

Genes (10):
CHRNA2, CHRNA4, CHRNA5, CHRNB2, CRH, DEPDC5, ENFL2, FGFR3, KCNA3, KCNT1

Gene set: Autosomal Dominant Nocturnal Frontal Lobe Epilepsy
